GO term: embryonic heart tube elongation
Species: Rattus norvegicus
Database: Gene Ontology annotations
Description: The developmental growth that results in the increase in length of the embryonic heart tube. The embryonic heart tube is an epithelial tube that will give rise to the mature heart.
Identifier: GO:0036306
Parent terms: is a animal gross anatomical part developmental process; part of embryonic heart tube development
Aspect: biological process
Evidence codes: IEA electronic annotation; ISO sequence orthology

Genes annotated directly (1):
- Tbx20 (T-box transcription factor 20): involved in, IEA; ISO
